GO term: 6,7-dihydropteridine reductase activity
Species: Sus scrofa
Database: Gene Ontology annotations
Description: Catalysis of the reaction: NAD(P)+ + 5,6,7,8-tetrahydropteridine = NAD(P)H + H+ + 6,7-dihydropteridine.
Identifier: GO:0004155
Synonyms: dihydropteridine reductase activity
Parent terms: is a oxidoreductase activity, acting on the CH-NH group of donors, NAD or NADP as acceptor
Aspect: molecular function
Evidence codes: IBA biological aspect of ancestor; IEA electronic annotation; ISS sequence or structural similarity

Genes annotated directly (1):
- QDPR (quinoid dihydropteridine reductase): enables, IEA; IBA; ISS
